Eci1
Mus musculus, miEAA, miRTarBase mature

microRNAs (6):
- mmu-miR-331-3p
- mmu-miR-3470b
- mmu-miR-3087-3p
- mmu-miR-335-3p
- mmu-miR-1896
- mmu-miR-124-3p
